Set: increased fat cell size
Species: Mus musculus (genes given as human orthologs)
Database: Harmonizome dataset MPO Gene-Phenotype Associations
Description: increased size of fat-storing cells found mostly in the abdominal cavity and subcutaneous tissue of mammals (Mammalian Phenotype Ontology, MP_0006094)
Link: http://www.informatics.jax.org/searches/Phat.cgi?id=MP:0006094
Set type: phenotype
Association: gene-phenotype associations from phenotyping studies of knockout mice
Measurement: association by various assays depending on phenotype

Genes (45):
- HDC (histidine decarboxylase)
- NMU (neuromedin U)
- POMC (proopiomelanocortin)
- PLSCR3 (phospholipid scramblase 3)
- ALMS1 (ALMS1 centrosome and basal body associated protein)
- CTF1 (cardiotrophin 1)
- CIDEB (cell death inducing DFFA like effector b)
- PPARGC1B (PPARG coactivator 1 beta)
- KDM3A (lysine demethylase 3A)
- PRLH (prolactin releasing hormone)
- DDI2 (DDI proteasomal shuttling factor 2)
- NOS3 (nitric oxide synthase 3)
- ANKRD26 (ankyrin repeat domain 26)
- PPARG (peroxisome proliferator activated receptor gamma)
- TBC1D4 (TBC1 domain family member 4)
- FFAR4 (free fatty acid receptor 4)
- NCOA3 (nuclear receptor coactivator 3)
- FEN1 (flap structure-specific endonuclease 1)
- CYP19A1 (cytochrome P450 family 19 subfamily A member 1)
- ESR1 (estrogen receptor 1)
- LEP (leptin)
- WDTC1 (WD and tetratricopeptide repeats 1)
- HRH1 (histamine receptor H1)
- BBS12 (Bardet-Biedl syndrome 12)
- SORBS1 (sorbin and SH3 domain containing 1)
- KSR1 (kinase suppressor of ras 1)
- MRAP2 (melanocortin 2 receptor accessory protein 2)
- MMP19 (matrix metallopeptidase 19)
- CES1 (carboxylesterase 1)
- CXCL14 (C-X-C motif chemokine ligand 14)
- CSF2 (colony stimulating factor 2)
- MC3R (melanocortin 3 receptor)
- LIPE (lipase E, hormone sensitive type)
- DLK1 (delta like non-canonical Notch ligand 1)
- PROX1 (prospero homeobox 1)
- OMA1 (OMA1 zinc metallopeptidase)
- SERPINA12 (serpin family A member 12)
- SLC2A4 (solute carrier family 2 member 4)
- PLSCR1 (phospholipid scramblase 1)
- FGF21 (fibroblast growth factor 21)
- FGL1 (fibrinogen like 1)
- AQP7 (aquaporin 7)
- PIK3CA (phosphatidylinositol-4,5-bisphosphate 3-kinase catalytic subunit alpha)
- BRD2 (bromodomain containing 2)
- CLOCK (clock circadian regulator)
